Organism: Homo sapiens
Source: Enrichr library Rare Diseases GeneRIF Gene Lists
Set type: genes associated with a disease
Resource: https://www.ncbi.nlm.nih.gov/gene/about-generif

Genes (29):
SGK1, CLCNKA, KCNJ1, ARHGEF25, ACE2, CALCA, RHOA, HMOX1, RGS2, STK39, DUSP1, SLC12A1, SLC26A3, KCNJ10, AVPR2, CFTR, AQP2, SLC12A3, SCNN1B, SCNN1G, NR3C2, CLCNKB, MAGED2, CLCN5, SGK3,
PTGES, BSND, CASR, TSEN54

Gene set: Bartter's syndrome
